# Schwann cells, Eye

Organism: Mus musculus
Source: singleCellBase
Tissue: Eye

Markers, PMID 32196081 (3):
Mag, Mbp, Mpz

Papers: Single-cell profiling reveals an endothelium-mediated immunomodulatory pathway in the eye choroid
